Relations of Homo sapiens PRSS12 in curated interaction databases, through Pathway Commons

PRSS12 interacts with CCL3 (BioGRID) [PMID 33961781]; CNTLN (IntAct/BioGRID) [PMID 26496610]; EPDR1 (BioGRID) [PMID 33961781]; INS (BioGRID) [PMID 33961781]; LY86 (BioGRID) [PMID 33961781]; MFAP5 (BioGRID) [PMID 33961781]; MSMB (BioGRID) [PMID 33961781]; NOTCH2 (BioGRID) [PMID 33961781]; PDGFRA (BioGRID) [PMID 33961781]; PPIL3 (IntAct/BioGRID) [PMID 26496610]; PRG2 (BioGRID) [PMID 33961781]; PRPF40A (IntAct/BioGRID) [PMID 26496610]; SCGB2A2 (BioGRID) [PMID 33961781]; SH3PXD2A (BioGRID) [PMID 26496610]; SOX2 (BioGRID) [PMID 34732716].